Organism: Mus musculus
Source: miEAA, miRWalk GO mature

microRNAs (1):
- mmu-miR-124-3p

microRNA set: GO0047760 butyrate coa ligase activity
